Organism: Homo sapiens
Source: Gene Ontology annotations
Aspect: biological process
Evidence codes: IEA electronic annotation; ISS sequence or structural similarity

Genes annotated directly (1):
- PPP1R35 (protein phosphatase 1 regulatory subunit 35): involved in, ISS; IEA

Further genes annotated to more specific terms (1):
CRB2

GO term: notochord morphogenesis
The process in which the anatomical structures of the notochord are generated and organized. The notochord is a mesoderm-derived structure located ventral of the developing nerve cord. In vertebrates, the notochord serves as a core around which other mesodermal cells form the vertebrae. In the most primitive chordates, which lack vertebrae, the notochord persists as a substitute for a vertebral column.
Identifier: GO:0048570
Parent terms: is a embryonic organ morphogenesis; part of notochord development
Child terms with annotated genes: notochord formation (1)
